Organism: Homo sapiens
Source: miEAA, NPInter mature

microRNAs (1):
- hsa-miR-106a-3p

microRNA set: RP11-315C6.3
